Organism: Homo sapiens
Source: Enrichr library DepMap WG CRISPR Screens Broad CellLines 2019
Set type: genes whose CRISPR knockout reduces the fitness of a cancer cell line
Resource: https://depmap.org/

Genes (464):
AAAS, ABCB10, ABHD17A, ABT1, ACACA, ACAD9, ACD, ACOX1, ACSL3, ACTR3, ADAT3, ADNP, ADSS2, AHCYL1, ALAD, ALAS1, AMBRA1, AMD1, ANKRD11, ANKS6, APC, API5, APRT, ARF1, ARF6,
ARHGAP29, ARHGEF7, ARID2, ARMC6, ARPC2, ASB6, ASF1A, ASH2L, ASPM, ATIC, ATP2B1, ATP2C1, ATP5F1A, ATP5MG, ATP5PB, ATP5PF, ATP5PO, ATPAF2, BBLN, BET1, BICDL2, BRD7, BRPF1, BTBD9, C12orf56,
CA7, CABIN1, CAD, CAMLG, CAND1, CARM1, CARS2, CCDC12, CCDC144A, CCDC51, CCNE1, CD2BP2, CDCA3, CDK12, CDK13, CENPP, CEP68, CERS2, CHKA, CHLSN, CHTF18, CHTOP, CIAO2A, CIP2A, CKS1B,
CLK2, CLUH, CNOT10, CNOT7, COA5, COA6, COIL, COQ5, COQ7, COX10, COX11, COX18, COX19, COX4I1, CPAP, CPNE6, CRYBB3, CS, CYB5B, DARS2, DDX19B, DDX28, DDX39B, DGCR8, DHRS7B,
DHX29, DHX30, DHX38, DIDO1, DLD, DLGAP5, DLST, DNAJB6, DNMT1, DPM1, DPPA5, DSCC1, E2F3, EAPP, ECSIT, EED, EIF4E2, EMC6, ENSA, EPS8L3, ERCC4, ESPN, ESRRA, EXO1, FAAP20,
FABP5, FANCM, FBXL18, FBXO11, FDX1, FH, FLII, FLVCR1, FOXM1, FOXRED1, FPGS, FSAF1, FUBP1, GABPB1, GADD45GIP1, GAS2L2, GCSH, GEMIN2, GFM2, GFPT1, GGNBP2, GNG13, GOLGA6B, GOLGA6L10, GOLGA8R,
GPR179, GPR61, GPX2, GTF2F1, GTF2H2, GTF3C3, GTPBP10, GTPBP3, GTSE1, H2AC17, H2AC18, H2BC18, H3C1, HAPLN2, HCFC1R1, HCRTR1, HERC2, HMBS, HNF1B, HNRNPA1L2, HNRNPA2B1, HOXB9, HRAS, HSBP1, HSD11B1L,
IBA57, IDH3A, IGF1R, IGSF3, IHO1, ILK, INS, IPPK, IQCN, IRS2, ITIH4, JPH4, KBTBD2, KCNJ12, KCNJ9, KCTD10, KDSR, KIF20A, KIF20B, KIF2C, KLHL40, KMT2A, KMT2D, KPNA2, KRT17,
KRT18, LCE1E, LCN10, LEMD2, LIAS, LIG3, LIMS1, LIN52, LIN54, LRRC1, LRRC45, LTB4R, LTB4R2, LYRM2, MAEA, MAP2K7, MAPRE1, MARCHF6, MATK, MBTD1, MCM10, MCM9, MCTP1, MDC1, MEAK7,
MED25, MED31, MEMO1, MGAT1, MIEF1, MIEN1, MIMS1, MLX, MMP25, MOK, MPV17L2, MRM2, MRM3, MRPL22, MRPL23, MRPL30, MRPL37, MRPL44, MRPL46, MRPL58, MRPS17, MRPS18C, MRPS28, MRPS30, MSL1,
MSRB1, MTERF3, MTERF4, MTG1, MTHFD1, MTRF1L, MTRNR2L1, MZF1, NAGLU, NAMPT, NARS2, NBN, NDUFA10, NDUFA5, NDUFA9, NDUFAF1, NDUFAF4, NDUFAF7, NDUFB2, NDUFB3, NDUFB5, NDUFB7, NDUFB9, NDUFC1, NDUFC2,
NDUFS1, NDUFS3, NDUFS7, NDUFS8, NDUFV2, NFATC2IP, NGDN, NME2, NR2F2, NSD1, NSMCE4A, NSUN4, NTF3, NUP37, NUP50, OGDH, OR2A1, OR3A3, OSBP, OVCA2, PAGR1, PAICS, PALB2, PARD3, PARD6B,
PAXIP1, PBRM1, PCNX3, PDCD6IP, PDCL, PDCL3, PDE12, PDS5A, PDSS2, PDZK1IP1, PEF1, PET100, PEX1, PEX10, PEX26, PFAS, PFDN4, PGBDF, PGM3, PIGB, PIGH, PIGO, PIP5K1A, PKN2, PMM2,
POLE3, POLE4, POLG, POLQ, PPCDC, PPCS, PPL, PRKCZ, PRMT7, PRODH, PRP4K, PRRC2C, PRUNE1, PSAT1, PSPC1, PTCD1, PXN, RAD1, RAD51B, RBX1, RDM1, REXO2, RFC1, RFK, RFWD3,
RHBDF1, RHEB, RHPN1, RIF1, RMND1, RMND5A, RNASEH2A, RNF123, RNF181, RPIA, RPL13A, RPUSD3, RPUSD4, RSAD1, SAMD4B, SCNM1, SCPEP1, SETD1B, SFR1, SGCE, SGPP1, SHLD1, SIVA1, SLBP, SLC2A2,
SLC35E2A, SLC9D1, SLIRP, SMARCA4, SMCR8, SNRPA, SOX10, SP1, SP2, SPAG5, SPMIP6, SREBF1, SRRD, ST20, STRA13, STT3B, SUCLG1, SULT2B1, SUZ12, TADA1, TADA2B, TAF12, TAF1A, TAF3, TAF4,
TAF6L, TBP, TEAD3, TEAD4, TEPSIN, TFAP4, THUMPD1, TIGD1, TIMMDC1, TIPARP, TMCO6, TMEM184A, TMEM240, TMEM242, TMEM41A, TMEM41B, TMEM82, TNPO1, TNS3, TPK1, TRAF2, TRAF3, TRIM46, TRIP12, TRIP13,
TRIT1, TRMT10C, TRUB2, TSPAN17, TTC14, TTF1, TUB, TUBB4A, TUBB4B, TULP1, TVP23C, TWF1, TXN2, UAP1, UBA6, UBFD1, UGP2, UMPS, UQCR10, UROS, UXS1, VAC14, VDAC1, WAPL, WBP4,
WWTR1, XPOT, XXYLT1, XYLT2, YJEFN3, YPEL1, ZC3H11A, ZFAND5, ZGRF1, ZNF133, ZNF319, ZNF335, ZNF511, ZZZ3

Gene list: GCIY
